Organism: Saccharomyces cerevisiae S288C
Source: Gene Ontology annotations
Aspect: molecular function
Evidence codes: IBA biological aspect of ancestor; IDA direct assay; IEA electronic annotation; IMP mutant phenotype; IPI physical interaction

Genes annotated directly (10):
- DBP1 (putative DEAD-box ATP-dependent RNA helicase DBP1): enables, IDA PMID:31299079; IEA
- DBP7 (putative ATP-dependent RNA helicase): enables, IDA PMID:41690566
- RRP6 (exosome nuclease subunit RRP6): enables, IBA
- DED1 (DEAD-box ATP-dependent RNA helicase DED1): enables, IEA
- SPT4 (transcription elongation factor SPT4): contributes to, IDA PMID:27376968
- TIF3 (Tif3p): enables, IDA PMID:23236192
- RPB7 (DNA-directed RNA polymerase II subunit RPB7): enables, IDA PMID:11087726; IMP PMID:11087726
- SPT5 (transcription elongation factor SPT5): contributes to, IDA PMID:27376968
- GIS2 (mRNA-binding translational activator GIS2): enables, IBA
- RPB4 (DNA-directed RNA polymerase II subunit RPB4): contributes to, IDA PMID:11087726

Complexes and other annotated entities (7):
- DNA-directed RNA polymerase II complex: enables, IPI PMID:22056778
- DNA-directed RNA polymerase III complex: enables, IPI PMID:26605533
- Nuclear/nucleolar exosome complex, DIS3-RRP6 variant: enables, IPI PMID:23376952
- Nucleolar ribonuclease P complex: enables, IPI PMID:20075859
- Ribonuclease MRP complex: enables, IPI PMID:20075859
- RPB4-RPB7 subcomplex: enables, IDA PMID:11087726
- SPT4-SPT5 transcription elongation factor complex: enables, IPI PMID:27376968

Further genes annotated to more specific terms (16):
- LOC1 (Loc1p)
- MIP6 (Mip6p)
- MPP6 (Mpp6p)
- MSS116 (ATP-dependent RNA helicase)
- MTR4 (ATP-dependent RNA helicase MTR4)
- MUD2 (Mud2p)
- NAB2 (mRNA-binding protein NAB2)
- NPL3 (mRNA-binding protein NPL3)
- PAB1 (polyadenylate-binding protein)
- PAN3 (PAN-complex poly(A)-binding subunit PAN3)
- PES4 (Pes4p)
- PUB1 (Pub1p)
- RRP5 (Rrp5p)
- SGN1 (Sgn1p)
- SMX3 (mRNA splicing protein SMX3)
- TPA1 (oxidative DNA demethylase)

GO term: single-stranded RNA binding
Binding to single-stranded RNA.
Identifier: GO:0003727
Synonyms: ssRNA binding
Parent terms: is a RNA binding
Child terms with annotated genes: poly-pyrimidine tract binding (5); RNA strand annealing activity (4); RNA strand-exchange activity (1); poly-purine tract binding (9)
